Organism: Caenorhabditis elegans
Source: Gene Ontology annotations
Aspect: molecular function
Evidence codes: IBA biological aspect of ancestor; IEA electronic annotation

Genes annotated directly (2):
- C35D10.10 (Thioredoxin-related transmembrane protein 2 homolog): enables, IBA
- dpy-11 (Thioredoxin-related transmembrane protein 1): enables, IBA

Genes annotated directly: enables, IEA (4):
trxr-1 trxr-2 dld-1 dnj-27

Further genes annotated to more specific terms (44):
W01B11.6 gst-44 gsr-1 glrx-22 T28A11.13 selt-1.2 txdc-12.2 glrx-21 ZK973.11 Y49E10.4 ZK616.2 Y55F3AR.2 F56C11.3 C02D5.4 F47B7.2 C30H6.8 gsto-2 txl-1 T05F1.11 F42H10.2 gsto-3 nxnr-1 txdc-17 coa-6 trx-1
ZK616.3 selt-1.1 ZC334.7 txdc-12.1 gsto-1 F11C1.1 trx-4 glrx-10 png-1 F10D7.3 R05H5.3 trx-3 coa-7 T10H10.2 pdi-6 ero-1 F35G2.1 F17B5.1 C32D5.8

GO term: disulfide oxidoreductase activity
Catalysis of the reaction: substrate with reduced sulfide groups = substrate with oxidized disulfide bonds.
Identifier: GO:0015036
Synonyms: disulphide oxidoreductase activity
Parent terms: is a oxidoreductase activity, acting on a sulfur group of donors
Child terms with annotated genes: protein-disulfide reductase activity (40); glutathione disulfide oxidoreductase activity (9); thiol oxidase activity (5)
